arachidonic acid 11,12-epoxygenase activity (GO:0008405)
Mus musculus, miEAA, GO Annotations indirect mature

microRNAs (2):
mmu-miR-370-3p, mmu-miR-5046
